Organism: Rattus norvegicus
Source: Rat Genome Database disease ontology annotations
Evidence codes: ISO sequence orthology

Genes annotated directly (3):
- Sec61a1 (SEC61 translocon subunit alpha 1): ISO from ClinVar PMID:25741868
- Dnajb2 (DnaJ heat shock protein family (Hsp40) member B2): ISO from ClinVar PMID:24088041
- Mme (membrane metallo-endopeptidase): ISO from OMIM; ISO from ClinVar PMID:15464186

Disease: Charcot-Marie-Tooth disease axonal type 2T
A Charcot-Marie-Tooth disease type 2 that has material basis in homozygous or compound heterozygous mutation in the MME gene on chromosome 3q25.
Identifier: DOID:0110160
Synonyms: AR-CMT2T; Charcot-Marie-Tooth disease, axonal, autosomal recessive, type 2T; CHARCOT-MARIE-TOOTH DISEASE TYPE 2T; CHARCOT-MARIE-TOOTH NEUROPATHY, TYPE 2T; CMT2T; MME-RELATED AUTOSOMAL DOMINANT CHARCOT MARIE TOOTH DISEASE TYPE 2
Parent terms: is a Charcot-Marie-Tooth disease type 2; is a autosomal dominant disease; is a autosomal recessive disease
